microRNA: mmu-miR-222-3p
Species: Mus musculus
Database: DIANA-TarBase v9

Targets supported by HITS-CLIP (2150):
Zbtb44 Tmem127 Pon3 Hs6st1 Sulf1 Chchd2 Ephb6 Rock1 Nfkbib Csnk1g1 Myo9b Brwd1 Zfp672 Man2a1 Tmem33 Mob1a Yes1 Plscr1 Tbl1x B4galt5 Stk40 Pan3 Ggnbp2 Atxn1l Eprs1
Slc8a1 Ing3 Vamp4 Sema3d Dnajc13 Cul4a Ddx50 Pbrm1 Ptprf Elovl6 Ctbp1 Rps27l Fam13b Qser1 Tmem147 Ccnd3 Zfp655 Etf1 Atg3 Gm20425 Gstm7 Dgkh Tnrc6c Zfp770 Sorbs3
Crot Ctnnb1 Herc2 Hoxc10 Dhx15 Lifr Usp34 Fbxo28 Scaf11 Ppp6c Alcam Kdelr1 Jmjd1c Hmgcr Hao1 Adam12 Sema3e Tef Osbpl1a Plxna1 Ski Mef2d Tnks2 Igf2bp2 Rsad2
Nabp1 Eps15 Dock8 Pura Dlc1 F5 Usp54 Park7 Galk2 Prkacb Met Rlim Ttc3 Etnk1 Dmgdh Mtss1 Ces1f Odr4 Apob Lta4h Supt16 Mrtfb Acp5 Cacna2d1 Pgrmc1
Gpr155 Dpys Zfand6 Topors Acaa1b Ankrd49 Ca3 Ugt2b34 Hacl2 Arl2 Nit2 Ampd3 Dcp2 Dock7 Abi1 Atf2 Tmem184b Ptgr3 Atf1 Celf1 Stxbp1 Fgf7 Ipmk Dapk3 Slc9a6
Tmem245 Cdk12 Ptk2 Bcam Flna Ppig Ubfd1 Ube2f Strn Fmr1 Srsf10 Kdm6a Rpn1 Scaf4 Arrb2 Usp7 Creg1 Mri1 Kat6b Akirin2 Flii Tacc1 Myom2 Bcat1 Zfp512
Ube2g1 Sdr9c7 Tet3 Ncoa1 Agps Stam2 Atp6v1c1 Gdi1 F11r Pam Hycc2 Cdc37l1 Garre1 Kpna6 Chrnd Zfp595 Tmem186 Steap4 Ube2d3 Dmxl1 Hif1a Tmem65 Crem Syvn1 Map4k4
Trp53bp2 Fam222b Dennd5b Exoc8 Cstpp1 Slc1a2 Pls3 Pds5b Copa Rnf19a Ppp3r1 Arhgap19 Plekhh1 Clasp2 Wdr1 Kmt5a Rap1a Zswim4 Ugt2a3 Atf6b Stt3a Nkap Rbp4 Bcl2l2 Sacs
Tgfb1i1 Pmpca Zbed6 Nars1 Trmt2a Mff Senp2 Slc12a6 Arrdc1 Zfp458 Isca2 Rnf217 Rcn2 Idh2 Cdk17 Plekhm2 Dusp3 Serpine1 Calm2 Myo10 Kat2b Fyb1 Wdfy1 Lin7c Fam107b
Hdgf Irs1 Lrig2 Zfp207 Lcp2 Eif2ak4 Gemin5 Tpd52l2 Socs4 Tiam1 Tmem126a Rspry1 Aqp9 Pou2f2 Fn1 Cdk6 Ccnd2 Nr5a2 Ikzf2 Tuba1b Mkln1 Ormdl3 Cpd Cetn3 Ccnj
Lpl Reln Smarca5 Dync1i2 Irf2 Klf13 Fermt2 Myof Rbm25 Pik3ap1 Zfp292 Rasa1 Tbc1d20 Fhip2a Edc4 Smg7 Kif16b Efr3b Crebbp Foxn3 Qki Gzf1 Adam10 Tomm70a Myo9a
Zbtb37 Sfmbt1 P2ry10b Pdia3 Zfp451 Thra Camk1d Ago3 Pold3 Sdc2 Trabd Gan Otud4 Hk2 Faim Gorasp2 Dnal1 Ivns1abp Bcar1 Fosl2 Vldlr Tpbg Fmnl2 Arl10 Ubxn2a
Ddx5 Kdm1a Brpf3 Extl3 Vps13c Ifrd2 Supt5 Hgd Adss2 Pacsin2 Adam8 Eif5b Usp46 Rgs19 Tnfrsf11a Tes Btaf1 Tcf7l2 Cyb5b Ywhae Phactr4 Pten Pck1 Tbc1d14 Septin11
Sppl2a Kmt2a Bcl6 Dip2c Zfp275 Abl2 Ccdc127 Sbf1 Abcb11 Abca6 Mllt10 Btbd7 Ly6a Arhgap42 Tpp2 Sptlc1 Usp31 Ankrd11 Mia3 Dhx35 Sh2b3 Ireb2 Trps1 Rbl2 Cd99l2
Nrdc Tcf4 Xrn1 Hapstr1 Ap4e1 Msl1 Traf7 Rrbp1 Derl1 Cflar Baz1b Tcf20 Hsd17b10 Bin1 Wasl Clic4 Shld2 Memo1 Ranbp2 Zmym2 Qtrt2 Ark2n Zfp24 Sgca Sgk1
Gpt2 Sun2 Heatr5a Ldhd Lrp1 Sema3b Cpeb2 Abi2 Phf3 Sema6d Mybbp1a Ccr5 Ccng1 Fth1 Ska2 Srsf7 Enc1 Igf2r Klhl20 Sh3bp4 Mid2 Med1 Lpcat3 Med9 9530068E07Rik
Kidins220 Zfp994 Vps54 Cp Pcdh7 Ttc36 Gipc1 Golga3 Smim19 C9 Cpeb3 Kif2c Selenop Fndc3a Frmd4b Mecp2 Abhd15 Tmem64 Foxj3 Mrs2 Xpot Arhgef12 Riok2 Gli3 Cdk16
Acox1 Med12 Prkaa1 Dyrk1a Ash1l Utp20 Auh Map2k7 Eml4 5730455P16Rik Atl2 Fto Hspb8 Trib1 Thap2 Dusp16 Glud1 Lpgat1 Klhl28 Tmt1b Zfp637 Pstpip2 Lap3 Eif5 Ube2l3
Ammecr1l Sptbn1 Htra2 Pkd2 B2m Appl1 Chuk Ikzf5 Tmem129 Rbm47 Zfta Sigmar1 Ddx6 Hnrnpu Srpk1 Hdac3 Nsd3 Vopp1 Armcx1 Ilrun Lrpprc Relch Nlk Tuba1c Krit1
Eaf1 Ctcf Mib1 Pitpna Cnr1 Rb1cc1 Ccn4 Pcdhgc3 Rictor Ndufs7 Pak1ip1 Lyst Trim44 Amfr Cemip2 Kmt2c Arhgef17 Fbln2 Ces2a Tspo Rbl1 Zmym4 Sec11a Rgs16 Acer3
Snx2 Cdca4 Stip1 Pafah1b2 Daam1 Zc2hc1a Hcfc2 Hyou1 Arhgap35 Pkp1 Gnb1 Unc5c Pkdcc Scamp1 Myo1e Edrf1 Ric1 Angptl3 Ehmt2 Rhot1 Hsd17b7 Nuf2 Faah Hnrnpll Gnl3
Adam1a Slc7a6 Foxj2 Enox2 Mtch1 Dld Cttnbp2nl Camk2g Hsdl1 Med13l Sos1 Rgs2 Rps8 Dnaja3 Pak1 Pkm Sirt1 Ndufs2 Usp8 Paqr3 Stk11 Tmed5 Tnrc6b Lonp2 Emc10
Gpatch2 Clock Bdnf Gpbp1l1 Slc25a24 Rere Mtarc2 Rdx Cdk5 Ddx39a Erbin Zbtb4 Creld2 Hnrnpc Ywhab Zbtb10 Ckap5 Pip4k2b Ccdc6 Cblb Cnot1 R3hdm1 Ubn1 Mbtd1 Map4k5
Nid1 Tcf12 Nrf1 Ube3a Bckdha Dpm1 Chst2 Art1 Asb5 Fnbp4 Kmt2b Hc Slc39a10 Far1 Uimc1 Hnrnpa0 Phactr2 Ddx23 Osbpl3 Dolpp1 Eno3 Mug1 Atg4d Cab39 Tgfbr1
Smad4 Pdhb Tcof1 Xiap Hbp1 Suox Zbtb20 Inpp5a Itgav Aldh1a1 Pygl Zmat3 Prr14l Cdc40 Glg1 Xbp1 Zfp942 Cd164 Tgs1 Pdcd6ip Dnajc5 Fbxw2 Nup153 Zfp438 Itga5
Atosa Ssx2ip Soat1 Ppard Actc1 Srrm2 Usp24 Plod1 G3bp1 Tiparp Uba1 Atp1a2 Hbs1l Ppip5k2 Aff4 Megf9 Slc22a1 Etaa1 Tomm6 Nfxl1 Chd1 Hspd1 Pik3r1 Slc39a9 Tsr1
Incenp Tecpr1 Tut7 Cert1 Dpf2 Zfp281 Pik3c2a Brd3 Gna12 B4galt6 Hmg20a Igfbp5 Itgb2 Hivep1 Col3a1 Dnajb5 Ptpn3 Mmp15 Ifitm2 Etv5 Sh3rf1 Aamp Pvr Shoc2 Copg2
Nr6a1 Zfp623 Rpain Mapre1 Asf1b Naa15 Ptpn9 Map1a Acvr2a Slc25a10 Tab2 Id2 Arf1 Gphr Atf6 Cog3 Tmem87b Arpp21 Ppme1 Cdk5rap3 Psen2 Evi5 Rbms1 Nr1d2 Csde1
Plekhb2 Arhgap11a Slc35a1 Pafah1b1 Vwa5a Zdhhc9 Traf6 Zranb1 Rab7 Itpr3 Ubr5 Rassf2 Dicer1 Nomo1 Irs2 Atxn7l3 Pspc1 Rhoq Ermp1 Cstf3 Ccdc50 Tlk2 Son Chd8 Gnaq
Zfhx4 Col6a2 Neurl4 Gpatch8 Rab1a Cnot2 Prr11 Lrrc8b Musk Gm7072 Calm1 Dcaf10 Trim33 Zfc3h1 Hp1bp3 Zeb1 Lats2 Sdcbp Zbtb11 Gpc1 Kpnb1 Dusp6 Khsrp Marcks Tbc1d13
Epdr1 Bbox1 Abcc5 Fam135a Gtf3c4 Zfp758 Dus2 Atmin Ltbp3 Mzt1 Dnajc8 Helz2 Kcnj2 Tsc22d1 Esd Agxt2 Acad10 Usp10 Rac1 Snapin Rps6ka3 Mical2 Adnp Lmbr1l Rbpj
Spast Ankfy1 Col8a1 Dennd5a Pdik1l Mbnl1 Iars1 Ryr1 Msl2 Tusc2 Rad54l2 Dmtf1 Camsap1 Lurap1l Azi2 Tmbim1 Wdfy3 Rapgef2 B3glct Mob1b Zfyve16 Lama5 Tpd52 Fam91a1 Tbl1xr1
Utp14b Xylt2 Pogz Slc7a2 Mxd1 Xpo4 Mccc2 Dgcr8 Polr2a Ttc17 Cdkn1b Micall1 Actb Golm2 Larp4 Cdc42se1 Apoh Vmp1 Wdr26 Oasl1 Ppp2r1b Rap2b Stag2 Atp7a Rhobtb3
Otud7b Man2b1 Acvr1 Bach1 Adat1 Inpp4a Slc5a6 Fdft1 Ston2 Mmp12 Gab2 Ppp2ca Tbc1d24 Ptdss1 Slc6a8 Cdk13 Rnf24 Itgb1 Dgkd Synpo2 Upf1 E2f3 Foxp1 Hspa4l Zfp943
Ctnna1 Ap1m1 Wee1 Ccnc Smarcd2 Ankrd28 Fntb Erc1 Csnk2a1 Chtf8 Slc19a2 Arglu1 Sowahc Crebrf Nfam1 Hs1bp3 Fbxw11 Golt1b Uqcrfs1 Rev3l Rbm24 Itga3 Scaf1 Lamb2 D030056L22Rik
Ap1b1 Tanc1 Mmadhc Pelp1 Hspa8 Zfp26 Itgb3 Pitpnm2 Mlec Ptprk Ppp6r1 Actl6a Chrnb1 Atp13a3 Zfp609 Tsc22d3 Coq9 Tln1 Hsd3b3 Klf2 Alkbh5 Pank3 Plin3 Tm9sf2 Cbfb
Igf1 Cbll1 Mzt2 Rlf Bmpr2 Larp4b Kirrel1 Snai1 Snip1 Zfp110 Ppp3cb Septin2 Acap2 Ubap2l Senp5 Pbx2 Gse1 Ankib1 Pals1 Cpeb1 Lars1 Utrn Plxna2 Fndc3b Cops7a
Brinp3 Wdr47 BC005561 Utp15 Cdv3 Mfap3l Uba3 Sms Ppp1r12a Mdm4 Ipo8 Ahcyl1 Tax1bp1 Dync1h1 Cyb5a Gcc2 Wdr7 Zfand3 Eif2ak3 Rras2 D5Ertd579e Luzp1 Clint1 Dnajb14 Adgra2
Rhbdd1 Tfrc Dst Abca5 Plekhm3 Cbx2 Uba5 Tbc1d1 Mug2 Zhx3 Trmt10a Abcc2 Zfp386 Slc39a1 Trim24 Cnbp Fam3c Cdkal1 Slc72a1 Akap9 Slain2 En1 Arhgap21 Synj1 Plcl2
Smox Matr3 Ptgs1 Cyrib Rimoc1 Acta1 Myo1f Cd300a Kbtbd2 Dram2 Cfi Gas2 Slc38a4 Alkbh4 Tbc1d10b Top1 Cdc34 Srd5a1 Trp53inp1 Socs5 Zfp944 S1pr2 Slc20a1 Dennd6a Fxn
Sync Lix1l Srsf11 Dcaf5 Flnc Thoc2 Rufy1 Clpb Rock2 Wdr70 Eml3 Ddi2 Zfr Ccdc117 Nid2 Kif5b Tut4 Pakap Tlcd2 Cbl Nf2 Tsc2 Orc3 Sfxn1 Clec4d
Rptor Wls Wtap Sfrp2 Adgrg6 Abhd2 Ranbp6 Xpo5 Snx8 Prkaca Cltc Kif3a Spry1 Myod1 Avpi1 Snx6 Gabpb2 Rnase4 Ppp4r3a Frmd8 Lmo7 Srrm1 Ldb3 Adcy7 Kmt2d
Fasn Nck1 Lats1 Alg10 Kif3c B3galnt1 Zfp622 Tmem263 B4gat1 Ghr Acsl4 Por Akap1 Ipo5 Ebf3 Klf7 Ahnak Ddx21 Slc16a1 Elmo1 Tmem161b E2f7 Rnf123 Sec22b Ern1
Shmt2 Bckdk Kdelr3 Jarid2 Csf1r Slc25a3 Pcmt1 Srek1 Stom Ncoa3 Tpp1 Ccdc141 Med13 Macf1 Rnf14 Mynn Ncor1 Zfp91 Yipf3 Pcbp2 Zfp958 Pdcd10 Chrna1 Smarcc1 Cd151
Taok1 Ube2d1 Dmpk Wasf2 Mau2 Sephs2 Deptor Lrp10 Slc25a39 Mms19 Gdi2 Naa12 Dip2b Pnisr Ecpas Pcna Serpinf2 Plekha5 Eif4a2 Foxo3 Trappc6b Fam168a Igdcc4 Ttn Klc2
Syncrip Cggbp1 Ftsj3 Cavin2 Zfp729b Lmo4 Fn3krp Msn Canx Arl2bp Slc71a2 Igfbp7 Tsc22d2 Jak2 Tenm3 Pign Lclat1 Eps15l1 Resf1 Zyg11b C4b Bbx Dlgap4 Tmx1 Zc3h12c
Kansl3 Ltbp1 Rps6kb1 Ago1 Rpl35a Lrrfip2 Lcorl Trim30a Rchy1 Elavl1 Ankhd1 Rnf4 Dop1a Rars1 Rbm39 Stat5b Rnf19b Ak3 Slc30a7 Ier5 Fgl2 Kdelr2 Inpp4b Arhgef7 Nectin1
Tmcc1 Wfdc17 Arhgap32 Spred1 Ints8 Slc25a13 Eya3 Nhs Klhl24 Pkp4 Edem1 Arsj Ythdf3 Ppp1cb Zfp597 Atad2b Snx18 Fgfr1op2 Sirpa Anks1 Agfg1 Serpinf1 Irf2bp2 Myo6 Rnf145
Mllt6 Sh3bgrl Hacd3 Ap1g1 Hmgcs1 Ap1s2 Ehmt1 Nt5c2 Ado Cttn Mga Smarca4 Tead1 Usp5 Nf1 Smad1 Actn4 Agl Xpo1 Tnpo1 Ticam1 Ptprc Chp1 Csad Stag1
Yod1 Gsn Zbtb41 Rbm14 Mlxip Dlst Srp72 C1d Slf2 Svil Dmxl2 Zfp729a Pom121 Mylip Nadk Acta2 Prpf19 Megf10 Gatad2b Surf4 Rcor1 Antxr2 Bsdc1 Plk2 Maco1
Myo5a Cpeb4 Tnks Pibf1 Tmed9 Nbeal1 Nhlrc3 Mylk4 Baz1a Bicd2 Slc33a1 Fnbp1l Myh9 Klf10 Smc5 Slc25a25 Prrc1 Zdhhc20 Nedd8 Cldn12 Nr2c2 Nedd4 Pggt1b Dennd1b Cdk5r1
Ppan Mex3a Atp2b1 Acsl3 Kantr Irf2bpl Zfp85 Cnot10 Atrn Prpsap1 Aspg Spacdr Zfp703 Ank2 Ankrd17 Tmprss6 Hnf4a Zfp706 Creb1 Gramd1b Zfp930 Irf4 Thumpd1 Tgfb3 Zfp568
Skil Rab5a 2610008E11Rik Smurf2 Zeb2 Ankrd12 Usp11 Eif3l Anln Phkb Ccnt2 Tmem214 Chst11 Nfix Ufl1 Nop9 Epas1 Foxk2 E2f5 Fam120a Itch Uchl5 Runx1 Cul2 Copb1
Naa60 Afdn Hnrnph2 Trio Hal Slfn14 Abhd17c Ash2l Gmnn Rbms3 Jade3 Cd47 Atp6v1b2 Dstyk Zfp72 Pdgfrb Arhgap4 Rala Vcpip1 Tex2 Fah Apc Arid4b Hspg2 Fam53b
Pah Sos2 Lancl1 Apex1 Mmp19 Ncam1 Abat Thbs1 Rpl8 Rcsd1 Nfia Npat Lamb1 Mknk2 Usf3 Ndfip1 Cyp3a13 Mast4 Zfp318 Nhsl3 Cspg4 Samd8 Ddx42 Mapk6 Rfx3
Dpp8 Glt8d1 Mex3c Pcm1 Tent5a Bmf Hipk1 Zfhx3 Arrdc3 Ppfibp1 Tmem131l Rsbn1l Trim56 Tgfbr3 Ankrd52 Arl6ip5 Insr Pcf11 Pik3cb Chfr Map4 Narf Cplx2 Zim1 Srsf3
Slc35a2 Mier1 Maf Adam9 Prkcd Slc39a13 Ptpn11 Zfp708 Atxn7l3b Fcho2 Rpgrip1l Setd1b Abhd10 Fst Ifi47 Snap23 Trip12 Cdkn2aip Uhmk1 Ubxn7 Hspa9 Pigx Nfat5 Traf4 Klf3
Casd1 Wwp1 Zfp652 Foxc1 Anp32a Eif2ak1 Eif5a Opa3 Nufip2 Cdc42bpa Vezf1 Psma1 Hnrnph1 Brd8 Mrc1 Ralgapa1 Arpc2 Spop Cbx6 G3bp2 Appl2 Eloc Adgrl2 Pmpcb Zdhhc8
Cmpk1 Nckap1l Abhd4 Aaas Gosr2 Arhgap5 Mtmr12 Arnt Twf2 Mrpl13 Popdc1 Ddr2 Usp33 Pcnx4 Abcb7 Socs7 Pi4kb Nos1ap Tpm1 Pcmtd1 Nom1 Il17ra Brd2 Slc25a44 Abl1
Tapt1 Pnpo Brwd3 Hipk2 Ik Cyc1 Phip Wwc2 Ptar1 Ube2r2 Sel1l Lasp1 Slc25a45 Rtn3 Eno1 Osgep Ptpro Srebf2 Cyb561 Chtop Napg Secisbp2l Spsb1 Col12a1 Sf1
Kti12 Tmem87a Cacybp Naca Vps16 Slc12a2 Map3k10 Efr3a Bpgm Iqgap2 Sympk Akr1a1 Ctif Yap1 Qrich1 Mcl1 Map3k7 Cbs Fundc2 S2bpcox16 Acvr2b Gmfb Zbtb33 Rnf130 Col18a1
Fmo5 Fnip2 Arfgef1 Rc3h1 Katnbl1 Gpr63 Kdm2a Sesn3 C2cd2 Ahr Trim37 Srgap2 Rcbtb2 Hspa5 Poldip2 Bod1l Actr1a Pnrc1 Clasp1 Prrc2b Kcnn4 Ssbp1 Gys2 Ralgapa2 Slc16a10
Samtor Anapc1 Nfatc3 Ca13 Slc26a1 Oxr1 Fsd1l Srr Mief2 Gstz1 Syngr2 Eea1 Dolk Eng Fkbp15 Rab3gap2 Septin7 Tmx4 Asph Atxn10 Hnrnpa1 Runx2 Maml1 Ubac2 Atic
Jade1 Cybb Fos Tlr4 Taf3 Atp2c1 Iqschfp Snx27 Arl5b Sash1 Zfp326 Islr Naa30 Chsy1 Rbm12 Cd63 Trappc12 Cd180 Igbp1 Sptan1 Atxn7l1 Ppa2 Uqcc1 Thoc7 Nsd2
Ap2b1 Pelo Tnip3 Fkbp9 Nup155 Ebag9 Mat1a Lrp6 Cdr2l Nrp2 Sidt2 Csf1 Rmnd5a 1810030O07Rik Igf1r Zfp385a Ywhah Taf4 Wdr81 Plk1 Fubp1 Cdk1 Zdhhc5 Gnai3 Jcad
Hectd3 Adh5 Bptf Mrpl36 Fbn1 Ube2n Taf2 Dzip3 Msmo1 Atp6v0d1 Psap Dctn4 Purb Bltp2 Elmod2 Gpam Ube3c Ptpn21 Huwe1 Atl3 Ddx54 Slc25a12 Actn1 Nfib Notch2
Tceal8 Gldc Acly Ddx17 Sntb2 Slc35b4 AW554918 F13b Otud1 Phldb2 Kctd13 Olfml2b Vps13b Npc1 Ywhaz Arid2 Spart Cep170 Adgre1 Ezh2 Clk2 Zc3h6 Rpl34 Ubn2 Nvl
Csnk1d Magt1 Bpnt2 Tmem43 Snap29 Ccdc134 Arid5b Shtn1 Kdm5a Slc44a1 Birc6 Bace1 Nudt7 Racgap1 Man1a Il6st Paip2 Cops2 Ccdc61 Uso1 Gas2l3 Hook1 Ccdc25 Zfp106 Ndrg3
Raf1 Fmo1 Ctsh Npepps Sbno1 Tnrc18 Entrep3 Safb Prkab1 Kif11 Plcd3 Adipor1 Cd44 Lipa Cdk7 Phb2 Plxnc1 Ubr4 Anxa1 Sec24d Rnf213 Bicra Pex14 Dpyd 1110002E22Rik
Sdc4 Zfand5 Atp2b4 Akt1 Top2b Fgg Zscan29 Rxylt1 Erp44 Ets2 Adamts6 Prr3 Cpsf7 Cryz Arid1a Ddx3x Psmd7 Eci1 Nudt3 Rgp1 Wipi1 Pdzd8 Rffl Rnf38 Hephl1
Capn7 Hspa14 Celf2 Rsbn1 Pbx3 Jup Cacnb1 Dcun1d4 Rbsn Pias2 Kmt2e Csnk1a1 Pdk2 Tasor2 Znrd2 Myh1 Fem1b Ccng2 Txndc15 Nudt4 Ptprs Cic Araf Prnp Fkbp14
Rnf181 Hnrnpr Rc3h2 Setd2 Rab1b Vcan Dnmt1 Cux1 Washc4 Pcnx1 Vps13d Rxra Slc25a51 Cat Ankrd13c Micos10 Psmd11 Stx7 Ccdc93 Zkscan1 Mmp2 Cnrip1 Timp3 Rap1gds1 Gnao1
Nfkbiz Eef2 Adgra3 Rsf1 Golga1 Zmym6 Dcun1d5 Tmem59 Abcd1 Frs2 Taf1 Osbpl8 Ipo7 Togaram1 Atxn7 Bfar Cramp1 Slc39a6 Ogt Smg1 Ndfip2 Prrc2c Herc1 Caprin1 St8sia4
Sp1 Mpst Ebf1 Tia1 Ino80d Trappc2l Arhgap30 Lrrc58 Cxcl12 Phf2 Lims1 Braf Tmem260 Arl6ip1 Patz1 Ormdl1 Prkar1a Elovl1 Fitm2 Gm20547 Atp6ap1 Ube4a Gak Fyttd1 Psmd13
Slc25a36 Hbegf Pigu Tbx15 Stab1 Map6 Ppp1r8 Ctsl Psmd6 Adprh Col1a1 Homer1 Zfp946 Marchf8 Ptpn12 Neo1 Sec24c Mbnl2 Cdon Echdc1 Cops8 Bltp1 Jmy P4ha2 Fuca2
Pard6g Zbtb7c Crk Fmnl3 Fam76a Ppp1r14c Slc49a4 Acadl Zfyve9 Notch1 Tmem192 Mast2 Tgfbi Upf3b Ugt2b1 Rab3gap1 Naa35 Casz1 Appbp2 Brd10 Inhba Csnk2a2 Nsd1 Usp9x Atp6v0b
Naa25 Phc3 Ttll4 Tet2 Zfp953 Jak1 Lrch2 Pik3ca Atp6ap2 Epsti1 Vangl1 Slc35d1 Wdr45b Cd81 Poglut1 Zfp715 Sfr1 Zfp58 Ctsb Rgmb Usp45 Pum2 Chst14 Furin Setd1a
Pi15 Zfp319 Mdfic Zfp644 Parp3 Fubp3 Gabpb1 Anpep Npnt Zfp68 Mtmr10 E2f8 Hrc Hsd17b8 Rnf187 Fam8a1 Mycbp2 Map3k5 Cds2 Pex13 Dab2ip Bag6 Pxmp4 Ugcg Mtif2
Sdad1 Gpcpd1 Socs2 Zyx Ei24 Gapvd1 Nfyb Rfx7 Dipk2a Smc3 Ntn4 Acin1 Scarb2 Golga4 Snx17 Ilf2 Gpc4 Eed Zfp462 Gdnf Fbxl3 Vps13a Zbtb17 Foxn2 Klhl21
Usp47 Znrf3 Scd1 Tnpo2 Vps26b Mfsd12 Jam2 B230219D22Rik Bri3bp Bcl11b Rapgef4 Cnot6l Ackr3 Cct2 Rplp0 Map3k2 Dennd4a Atxn1 Snx1 Sf3a3 Nup50 Retreg3 Krr1 Slc26a2 Ddb1
Ckm Bmp2k Cyld Slc43a2 Opa1 Lin54 Ubxn2b Psmb4 Sec14l2 Igsf3 Eif3c Isoc2a Rbm5 C1s1 Vps37a Cdc27 Dbt Acvr1b Farp1 Zdhhc21 Smc2 Pou2f1 Sec24a Pxdn Champ1
Mdn1 Cald1 Dgkz Ctdspl2 Abca1 Nisch Flrt2 Naf1 Efna1 Kansl1 Tbca Dnaja2 Lipc Klc1 Uprt Iws1 BC005537 Wdr74 Fcgr1 Pkn1 Zbtb39 Mto1 Ptpn4 Dtna Tnc
Cox4i1 Pja2 Itsn1 Zbtb7a Lsm14a Spag9 Mpdz Vcl Pdxk Reep3 Supt7l Ccny Gspt1 Dbn1 Serbp1 Egfr Hdlbp Nop53 Adar Midn Ddx1 Map2k4 Stam Slc6a6 Plekha1
Srp19 Tnfrsf11b Nav2 Pdia4 Ppp2r2a Mrfap1 Lcor Trappc3 Pikfyve Serpina3k Mid1ip1 Pwwp2a Sardh Zfp148 Cep164 Ampd2 Selenof Kdm3a Pkn2 Pum1 Mfhas1 Slc40a1 Mars1 Ptbp3 Actr2
Taf13 Gm49394 Hace1 Mbd1 Fyn Hectd1 Inafm2 Slc4a7 Pip4p1 Aplp2 Rtf1 Rreb1 Eef1b2 Agap1 Akap6 Smad5 Atp6v1e1 Hmbox1 Foxo4 Neb Rabgap1 Mbtps1 Ctns Dnajc3 Mxd3
Mrpl39 Mier3 Tmem123 Fbxo8 Pcdh19 Wapl Arid4a Hnrnpd Nipbl Polg Cand1 Snrnp200 Ets1 Patl1 Itga6 Chd2 Cep170b Jag1 Maoa Phf14 Tpr Smpd2 Slc25a22 Ubl3 Myadm

Targets supported by HITS-CLIP, qCLASH (16):
Lnpep, Kat6a, Scd2, Hectd2, Baz2a, Mdh1, Ppp1r15b, Vps39, Vapb, Ube2j1, Tnrc6a, Ap3d1, Hcfc1, Prpf8, Bcl2l11, Sqstm1

Targets supported by Other (1):
Kit

Targets supported by qCLASH (19):
- 2310061I04Rik (RIKEN cDNA 2310061I04 gene)
- Arhgap45 (Rho GTPase activating protein 45)
- Cct4 (chaperonin containing TCP1 subunit 4)
- Cd74 (CD74 antigen (invariant polypeptide of major histocompatibility complex, class II antigen-associated))
- Dazap1 (DAZ associated protein 1)
- Eif4g1 (eukaryotic translation initiation factor 4, gamma 1)
- Get3 (guided entry of tail-anchored proteins factor 3, ATPase)
- Las1l (LAS1-like (S. cerevisiae))
- Ltap1 (lipid transport auxiliary protein 1)
- Mmp14 (matrix metallopeptidase 14 (membrane-inserted))
- Msi2 (musashi RNA-binding protein 2)
- mt-Cytb (cytochrome b, mitochondrial)
- Nolc1 (nucleolar and coiled-body phosphoprotein 1)
- Rapgef6 (Rap guanine nucleotide exchange factor (GEF) 6)
- Rpsa (ribosomal protein SA)
- Skida1 (SKI/DACH domain containing 1)
- Srcap (Snf2-related CREBBP activator protein)
- Wdr18 (WD repeat domain 18)
- Zcchc8 (zinc finger, CCHC domain containing 8)
